Gene list: Trichorhinophalangeal Syndrome
Species: Homo sapiens
Database: Harmonizome dataset DisGeNET Gene-Disease Associations
Link: https://www.disgenet.org/browser/0/1/0/C1860823
Set type: disease
Association: gene-disease associations curated from genetic association studies
Measurement: genetic association by data aggregation from genome-wide association and other genetic association studies

Genes (9):
PRSS1, TYRP1, EXT1, COL2A1, QRSL1, SACS, TRPS1, TRPC1, RANBP2
